16585153-Table1
Homo sapiens, Harmonizome dataset GeneSigDB Published Gene Signatures

Study: PMID:16585153
Link: http://genesigdb.org/genesigdb/signaturedetail.jsp?signatureId=16585153-Table1
Set type: PubMedID
Association: gene-PubMedID associations by PubMedID of publication reporting gene signature
Measurement: association by data aggregation

Genes (52):
TGFB1 ADAMTS1 SERPINF1 CSF3 ACTB TIMP2 MSR1 TGFA CDH5 EPHB4 TEK HIF1A EFNB2 IFNG TGFBR3 PTGS2 VEGFB MMP2 TGFBR1 FN1 NOS3 ENG FLT1 VCAM1 IFNA1
RNASE4 SERPINB2 FGF1 PTGS1 ITGAV PDGFRA HGF FGFR1 CHGA THBS1 PLAU THBS2 THBS4 COL18A1 TGFB2 PECAM1 SERPINB5 FGF7 CCN2 PTN CD36 SERPINE1 SPARC EFNA5 FGF16
TGFB3 THBS3
